GO term: neuron projection retraction
Species: Gallus gallus
Database: Gene Ontology annotations
Description: The organization process which results in the disassembly (either partial or complete) of constituent parts of a neuron projection. A neuron projection is a prolongation or process extending from a nerve cell, e.g. an axon or dendrite.
Identifier: GO:0106028
Synonyms: neuron projection disassembly
Parent terms: is a neuron projection organization
Aspect: biological process
Evidence codes: IEA electronic annotation

Genes annotated directly (1):
- EPHB2 (EPH receptor B2): involved in, IEA
